# Insulin Resistance

Organism: Homo sapiens
Source: DisGeNET, curated associations
Class: Pathologic Function

Associated genes (60):
- INSR (insulin receptor): score 0.60; CTD; 2 papers
- PIK3R1 (phosphoinositide-3-kinase regulatory subunit 1): score 0.60; CTD; 1 papers
- ACACB (acetyl-CoA carboxylase beta): score 0.50; CTD; 1 papers
- ADRB2 (adrenoceptor beta 2): score 0.50; CTD; 1 papers
- CD36 (CD36 molecule (CD36 blood group)): score 0.50; CTD; 1 papers
- LEP (leptin): score 0.50; CTD; 3 papers
- LEPR (leptin receptor): score 0.50; CTD; 6 papers
- NOS3 (nitric oxide synthase 3): score 0.50; CTD; 4 papers
- PRKAA1 (protein kinase AMP-activated catalytic subunit alpha 1): score 0.50; CTD; 1 papers
- PTEN (phosphatase and tensin homolog): score 0.50; CTD; 1 papers
- SREBF1 (sterol regulatory element binding transcription factor 1): score 0.50; CTD; 1 papers
- TNF (tumor necrosis factor): score 0.50; CTD; 2 papers
- ADIPOQ (adiponectin, C1Q and collagen domain containing): score 0.50; CTD; 2 papers
- SIRT1 (sirtuin 1): score 0.50; CTD; 5 papers
- HMGA1 (high mobility group AT-hook 1): score 0.40; CTD; 1 papers
- IGFALS (insulin like growth factor binding protein acid labile subunit): score 0.40; CTD; 1 papers
- IRS1 (insulin receptor substrate 1): score 0.40; CTD; 1 papers
- KCNJ11 (potassium inwardly rectifying channel subfamily J member 11): score 0.40; CTD; 1 papers
- LIPC (lipase C, hepatic type): score 0.40; CTD; 1 papers
- PPARG (peroxisome proliferator activated receptor gamma): score 0.40; CTD; 3 papers
- PTPN1 (protein tyrosine phosphatase non-receptor type 1): score 0.40; CTD; 1 papers
- IRS2 (insulin receptor substrate 2): score 0.40; CTD; 1 papers
- RETN (resistin): score 0.40; CTD; 1 papers
- AHR (aryl hydrocarbon receptor): score 0.30; CTD; 1 papers
- AR (androgen receptor): score 0.30; CTD; 1 papers
- STS (steroid sulfatase): score 0.30; CTD; 1 papers
- C3 (complement C3): score 0.30; CTD; 1 papers
- CASP1 (caspase 1): score 0.30; CTD; 1 papers
- CD40 (CD40 molecule): score 0.30; CTD; 1 papers
- CD68 (CD68 molecule): score 0.30; CTD; 1 papers
- CPE (carboxypeptidase E): score 0.30; CTD; 1 papers
- CTF1 (cardiotrophin 1): score 0.30; CTD; 1 papers
- EGFR (epidermal growth factor receptor): score 0.30; CTD; 1 papers
- GH1 (growth hormone 1): score 0.30; CTD; 1 papers
- GNAS (GNAS complex locus): score 0.30; CTD; 1 papers
- GPX3 (glutathione peroxidase 3): score 0.30; CTD; 1 papers
- HMOX1 (heme oxygenase 1): score 0.30; CTD; 2 papers
- NR4A1 (nuclear receptor subfamily 4 group A member 1): score 0.30; CTD; 1 papers
- HSD11B1 (hydroxysteroid 11-beta dehydrogenase 1): score 0.30; CTD; 1 papers
- IGFBP2 (insulin like growth factor binding protein 2): score 0.30; CTD; 1 papers
- INS (insulin): score 0.30; CTD; 3 papers
- ITGAM (integrin subunit alpha M): score 0.30; CTD; 1 papers
- MC4R (melanocortin 4 receptor): score 0.30; CTD; 1 papers
- MRC1 (mannose receptor C-type 1): score 0.30; CTD; 1 papers
- PLTP (phospholipid transfer protein): score 0.30; CTD; 1 papers
- PPARA (peroxisome proliferator activated receptor alpha): score 0.30; CTD; 2 papers
- PRKAA2 (protein kinase AMP-activated catalytic subunit alpha 2): score 0.30; CTD; 1 papers
- PRKAR1A (protein kinase cAMP-dependent type I regulatory subunit alpha): score 0.30; CTD; 1 papers
- CCL2 (C-C motif chemokine ligand 2): score 0.30; CTD; 1 papers
- SELENOP (selenoprotein P): score 0.30; CTD; 1 papers
- SLC2A4 (solute carrier family 2 member 4): score 0.30; CTD; 1 papers
- SOD2 (superoxide dismutase 2): score 0.30; CTD; 1 papers
- SREBF2 (sterol regulatory element binding transcription factor 2): score 0.30; CTD; 1 papers
- XBP1 (X-box binding protein 1): score 0.30; CTD; 1 papers
- NR4A3 (nuclear receptor subfamily 4 group A member 3): score 0.30; CTD; 1 papers
- CD163 (CD163 molecule): score 0.30; CTD; 1 papers
- TRIB3 (tribbles pseudokinase 3): score 0.30; CTD; 1 papers
- NEIL1 (nei like DNA glycosylase 1): score 0.30; CTD; 1 papers
- KLF14 (KLF transcription factor 14): score 0.30; CTD; 1 papers
- METRNL (meteorin like, glial cell differentiation regulator): score 0.30; CTD; 1 papers

UMLS: C0021655
